# actin cytoskeleton morphology: abnormal (sodium chloride)

Organism: Saccharomyces cerevisiae S288C
Source: Saccharomyces Genome Database phenotype annotations

Genes whose perturbation gives this phenotype (3):
- PHO85 (cyclin-dependent serine/threonine-protein kinase PHO85): null, classical genetics PMID:9843683
- RVS167 (amphiphysin): null, classical genetics PMID:9843683
- SSK2 (mitogen-activated protein kinase kinase kinase SSK2): null, classical genetics, hydroxyurea block release, cortical actin cytoskeleton reassembly at the mother-bud neck is delayed after osmotic stress PMID:12181352; null, classical genetics, delay in the reassembly and repolarization of the actin cytoskeleton after osmotic stress PMID:12857882

Parent terms: is a actin cytoskeleton morphology: abnormal
